Inflammatory bowel disease
Homo sapiens, PanelApp Australia gene panels (green: diagnostic grade; amber: borderline; red: low evidence)

This panel was developed and is maintained by VCGS.

Parent terms: is a Gastroenterological disorders

Genes on the panel (87):
- ADA (adenosine deaminase): green, (unknown)
- ADAM17 (ADAM metallopeptidase domain 17): green, (biallelic; Inflammatory skin and bowel disease, neonatal, 1, MIM# 614328; Recurrent infections) PMID:22010916 PMID:29560122
- AICDA (activation induced cytidine deaminase): green, (unknown)
- ALPI (alkaline phosphatase, intestinal): amber, (biallelic; Inflammatory bowel disease, MONDO:0005265, ALPI-related) PMID:29567797 PMID:32084423
- ANKZF1 (ankyrin repeat and zinc finger peptidyl tRNA hydrolase 1): green, (monoallelic; Infantile-onset inflammatory bowel disease, MONDO:0005265, ANKZF1-related) PMID:28302725 PMID:36857589
- BACH2 (BACH transcriptional regulator 2): green, (monoallelic; Immunodeficiency 60, MIM#	618394; inflammatory bowel disease) PMID:28530713
- BIRC3 (baculoviral IAP repeat containing 3): amber, (both monoallelic and biallelic; Inborn error of immunity, MONDO:0003778) PMID:42335979
- BTK (Bruton tyrosine kinase): green, (unknown)
- CARD8 (caspase recruitment domain family member 8): amber, (monoallelic; Inflammatory bowel disease-30, MIM#619079) PMID:29408806
- CARMIL2 (capping protein regulator and myosin 1 linker 2): green, (biallelic; Early onset paediatric inflammatory bowel disease) PMID:33723309
- CD3G (CD3 gamma subunit of T-cell receptor complex): green, (unknown)
- CD40LG (CD40 ligand): green, (unknown)
- COL7A1 (collagen type VII alpha 1 chain): red, (biallelic; Epidermolysis bullosa dystrophica, AR, MIM# 226600) PMID:27537055 PMID:25058236
- CTLA4 (cytotoxic T-lymphocyte associated protein 4): green, (unknown)
- CYBA (cytochrome b-245 alpha chain): green, (unknown)
- CYBB (cytochrome b-245 beta chain): green, (unknown)
- CYBC1 (cytochrome b-245 chaperone 1): amber, (biallelic; Chronic granulomatous disease)
- DCLRE1C (DNA cross-link repair 1C): green, (biallelic; Severe combined immunodeficiency due to DCLRE1C deficiency, MONDO:0011225)
- DKC1 (dyskerin pseudouridine synthase 1): green, (x-linked; Dyskeratosis congenita, X-linked, MIM# 305000) PMID:21284747
- DOCK11 (dedicator of cytokinesis 11): green, (x-linked; Autoimmune disease with immune dysregulation, X-linked (ADMIDX), MIM#301109; Inflammatory bowel disease)
- DOCK8 (dedicator of cytokinesis 8): green, (unknown)
- DUOX2 (dual oxidase 2): green, (biallelic; Inflammatory bowel disease, MONDO:0005265, DUOX2-related) PMID:27373512
- ELF4 (E74 like ETS transcription factor 4): green, (x-linked; Autoinflammatory syndrome, familial, X-linked, Behcet-like 2 (MIM#301074))
- EPCAM (epithelial cell adhesion molecule): amber, (biallelic; Diarrhea 5, with tufting enteropathy, congenital, MIM# 613217) PMID:27302973
- FERMT1 (FERM domain containing kindlin 1): red, (both monoallelic and biallelic; Kindler syndrome, MIM# 173650) PMID:19057668 PMID:27537055
- FMNL2 (formin like 2): red, (monoallelic; inflammatory bowel disease, MONDO:0005265, FMNL2-related) PMID:34043722
- FOXP3 (forkhead box P3): green, (unknown)
- G6PC3 (glucose-6-phosphatase catalytic subunit 3): green, (unknown)
- GPR15 (G protein-coupled receptor 15): amber, (both monoallelic and biallelic (but biallelic mutations cause a more severe disease form); inflammatory bowel disease MONDO:0005265) PMID:42259915
- GUCY2C (guanylate cyclase 2C): green, (unknown)
- HPS1 (HPS1 biogenesis of lysosomal organelles complex 3 subunit 1): green, (unknown)
- HPS4 (HPS4 biogenesis of lysosomal organelles complex 3 subunit 2): green, (unknown)
- HPS6 (HPS6 biogenesis of lysosomal organelles complex 2 subunit 3): green, (unknown)
- HSPA1L (heat shock protein family A (Hsp70) member 1 like): amber, (monoallelic; inflammatory bowel disease, MONDO:0005265, HSPA1L-related) PMID:28126021
- ICOS (inducible T cell costimulator): green, (unknown)
- IFIH1 (interferon induced with helicase C domain 1): green, (both monoallelic and biallelic (but biallelic mutations cause a more severe disease form); Inflammatory Bowel Disease) PMID:34185153
- IKBKG (inhibitor of nuclear factor kappa B kinase regulatory subunit gamma): green, (unknown)
- IL10 (interleukin 10): green, (biallelic; Diseases of Immune Dysregulation; Early-onset inflammatory bowel disease) PMID:22236434 PMID:20951137
- IL10RA (interleukin 10 receptor subunit alpha): green, (biallelic; Inflammatory bowel disease 28, early onset, autosomal recessive, MIM# 613148) PMID:19890111 PMID:21519361
- IL10RB (interleukin 10 receptor subunit beta): green, (biallelic; Inflammatory bowel disease 25, early onset, autosomal recessive, MIM# 612567) PMID:19890111 PMID:21519361
- IL21 (interleukin 21): red, (biallelic; Immunodeficiency, common variable, 11, MIM# 615767) PMID:24746753
- IL2RA (interleukin 2 receptor subunit alpha): green, (unknown)
- IL2RB (interleukin 2 receptor subunit beta): green, (biallelic; Immunodeficiency 63 with lymphoproliferation and autoimmunity, MIM# 618495)
- IL2RG (interleukin 2 receptor subunit gamma): green, (unknown)
- IL37 (interleukin 37): red, (biallelic; Inflammatory bowel disease (infantile ulcerative colitis) 31, MIM#	619398) PMID:33674380
- ITGB2 (integrin subunit beta 2): green, (unknown)
- LIG4 (DNA ligase 4): green, (biallelic; LIG4 syndrome, MIM# 606593) PMID:16088910 PMID:10911993
- LRBA (LPS responsive beige-like anchor protein): green, (unknown)
- LY96 (lymphocyte antigen 96): red, (biallelic; Inborn error of immunity, MONDO:0003778, LY96-related; Colitis)
- MEFV (MEFV innate immunity regulator, pyrin): green, (unknown)
- MVK (mevalonate kinase): green, (unknown)
- NCF1 (neutrophil cytosolic factor 1): green, (unknown)
- NCF2 (neutrophil cytosolic factor 2): green, (biallelic; Chronic granulomatous disease 2, autosomal recessive, MIM# 233710) PMID:7795241 PMID:10498624
- NLRC4 (NLR family CARD domain containing 4): amber, (monoallelic; Autoinflammation with infantile enterocolitis, MIM# 616050) PMID:25217959 PMID:25217960
- NOD2 (nucleotide binding oligomerization domain containing 2): green, (both monoallelic and biallelic; {Inflammatory bowel disease 1, Crohn disease}	266600; {Yao syndrome}	617321) PMID:11385576 PMID:17804789
- NOX1 (NADPH oxidase 1): amber, (x-linked; Inflammatory bowel disease, MONDO:0005265, NOX1-related) PMID:32064493
- OTULIN (OTU deubiquitinase with linear linkage specificity): green, (biallelic; Autoinflammation, panniculitis, and dermatosis syndrome, MIM#	617099) PMID:27523608 PMID:27559085
- PIK3CD (phosphatidylinositol-4,5-bisphosphate 3-kinase catalytic subunit delta): green, (unknown)
- PMM2 (phosphomannomutase 2): red, (biallelic; Congenital disorder of glycosylation, type Ia, MIM#	212065; Inflammatory bowel disease, hyperinsulinism, polycystic kidney disease) PMID:36773065
- PTEN (phosphatase and tensin homolog): red, (monoallelic; Colitis) PMID:23962154 PMID:24882466
- RAG1 (recombination activating 1): green, (unknown)
- RAG2 (recombination activating 2): green, (unknown)
- RELA (RELA proto-oncogene, NF-kB subunit): green, (monoallelic; Mucocutaneous ulceration, chronic, MIM# 618287; Inflammatory bowel disease)
- RIPK1 (receptor interacting serine/threonine kinase 1): green, (biallelic; Immunodeficiency 57, MIM#618108) PMID:30026316 PMID:30591564
- RTEL1 (regulator of telomere elongation helicase 1): green, (unknown)
- SAMD9 (sterile alpha motif domain containing 9): green, (monoallelic; MIRAGE syndrome, MIM# 617053) PMID:31620126
- SH2D1A (SH2 domain containing 1A): green, (unknown)
- SKIC2 (SKI2 subunit of superkiller complex): green, (unknown)
- SKIC3 (SKI3 subunit of superkiller complex): green, (biallelic; Trichohepatoenteric syndrome 1, MIM#222470; Colitis) PMID:29334452 PMID:27302973
- SLC37A4 (solute carrier family 37 member 4): green, (unknown)
- SLC9A3 (solute carrier family 9 member A3): amber, (biallelic; Diarrhoea 8, secretory sodium, congenital 616868; Very Early Onset Inflammatory Bowel Disease) PMID:26358773 PMID:33346580
- SLCO2A1 (solute carrier organic anion transporter family member 2A1): green, (biallelic; Inflammatory bowel disease, MONDO:0005265, SLCO2A1-related; Enteropathy)
- SOCS1 (suppressor of cytokine signaling 1): green, (monoallelic; Autoinflammatory syndrome, familial, with or without immunodeficiency, MIM# 619375; Enteropathy)
- ST6GALNAC1 (ST6 N-acetylgalactosaminide alpha-2,6-sialyltransferase 1): red, (biallelic; Inflammatory bowel disease, MONDO:0005265, ST6GALNAC1-related) PMID:35303419
- STAT1 (signal transducer and activator of transcription 1): green, (unknown)
- STAT3 (signal transducer and activator of transcription 3): green, (unknown)
- STXBP2 (syntaxin binding protein 2): green, (unknown)
- STXBP3 (syntaxin binding protein 3): green, (biallelic; Inborn error of immunity, MONDO:0003778, STXBP3-related) PMID:33891011
- TGFB1 (transforming growth factor beta 1): amber, (biallelic; Inflammatory bowel disease, immunodeficiency, and encephalopathy, MIM# 618213) PMID:29483653
- TGFBR1 (transforming growth factor beta receptor 1): green, (unknown)
- TGFBR2 (transforming growth factor beta receptor 2): green, (unknown)
- TNFAIP3 (TNF alpha induced protein 3): green, (monoallelic; Inflammatory bowel disease; Crohn's disease) PMID:34030699 PMID:33446651
- TRIM22 (tripartite motif containing 22): green, (biallelic; Inflammatory bowel disease) PMID:26836588
- TTC7A (tetratricopeptide repeat domain 7A): green, (biallelic; Gastrointestinal defects and immunodeficiency syndrome, 243150; Very Early Onset Inflammatory Bowel Disease (VEOIBD)) PMID:30553809 PMID:28936210
- WAS (WASP actin nucleation promoting factor): green, (unknown)
- XIAP (X-linked inhibitor of apoptosis): green, (x-linked; X-linked lymphoproliferative syndrome 2; inflammatory bowel disease) PMID:25666262 PMID:17080092
- ZAP70 (zeta chain of T cell receptor associated protein kinase 70): amber, (biallelic; Autoimmune disease, multisystem, infantile-onset, 2; inflammatory colitis) PMID:26783323 PMID:32819795
